Organism: Homo sapiens
Source: ChEA3 tissue library, skin
Content: genes co-expressed with the factor in samples of this tissue

Co-expressed genes (300):
NAP1L2, RP11-569G9.7, H3-3A, XK, PPP4R3A, OTUD1, CLDN8, TUSC1, BTC, PHYHIPL, ZNF273, ID4, YTHDF2, NPY1R, CD9, ARHGEF35, TMPRSS11GP, GATM, TSPAN13, RAB14, MKRN1, TRA2A, SIAH1, RAB6A, PDCD4,
CH507-9B2.9, PCMTD1, PANK1, KLRF2, RP11-35D5.4, C11orf71, NMNAT3, ZBTB18, GCH1, P2RY1, AADACL2, BCL11B, UNC5CL, KIF21A, SRSF2, GIPC2, HIPK1, ANKRD46, NPTN, OTUD7A, LRRC1, ZNF711, CCDC152, YTHDC1, PLEKHF2,
AXIN2, SPAG16, CD1A, TRIT1, HAL, MRFAP1L1, RALA, NAB1, CLINT1, GLTP, TFAP2C, YTHDF1, PPP1R2, TNFRSF13C, LSM14A, CLEC2A, PPP1R14C, AC025335.1, RAB1A, ZFAND6, CDX4, OARD1, REEP1, GLCCI1, MEAF6,
LDLRAD3, CLCN3, STK24, RNF149, MAF, ZC2HC1A, NMU, PREPL, POLR2M, LRIT2, SH3BP2, KLF5, CTNNBIP1, GJA1, PPP6C, RERGL, SLC22A5, CDC37L1, USP6, CTD-2287O16.1, NEBL, SLC19A2, TUFT1, VBP1, GABARAPL2,
PPM1B, UBE2E2, MMD, CPEB2, ENDOU, FOXQ1, HESX1, PROM2, KDM2B, NDFIP2, TTC32, MAT2B, RAB3D, RIOX2, CD1E, RPL23, CNTD1, CCL15-CCL14, RMND5A, CA13, FBXW7, MBTD1, CLDN16, WIF1, MYB,
PCDHB4, BPIFC, ARGLU1, RAB40B, MAFB, MAP4K5, GRIP1, SMIM13, ANKRD62P1, SLC28A3, FAM135A, SRRM1, SLC22A3, RTN1, MYLK4, SLC49A4, GALNT1, ACADL, CPEB3, LRRC75A, BTBD16, BMP7, NDUFA5, SS18L1, PAQR3,
CLDND1, GRHL2, PEX11B, CLPX, MPP7, PLAAT1, ZRANB2, RPS20, MIR1199, CSTA, VPS36, SMNDC1, PRRC1, KMT2E, UBE4B, SHTN1, OR7E28P, GCA, CNOT6, PSMD5, TPRG1, AFTPH, MYO6, RABL2A, RP11-511I11.1,
MAL2, MTATP6P26, CNTNAP3B, KRT77, C5orf46, TMEM9B, C1orf210, MTND5P26, AL928654.7, H3-3B, CTD-2290C23.1, RWDD4, SORD, IKZF5, LRATD1, HNRNPA0, ZBTB43, PRSS16, EGLN1, ANGPTL5, COIL, KLRA1P, ARL6IP6, ZBTB6, RAB28,
CHPT1, RUNDC3B, PLEKHA1, GPBP1L1, HOOK1, MTMR11, ZNF418, AP1AR, PHF10, IQANK1, FAM153A, TET3, YPEL2, RPL27, IMPACT, GPR27, MTHFD2L, KLF11, GTF2IP1, GAL3ST4, RAB10, ETV3, P2RY14, RETREG1, PERP,
HEY2, MYRFL, FEM1B, DLG5, RALYL, C2orf69, FDX1, CUL4A, PTMA, SPIN4, TMEM168, ANO1, XG, HECA, RPS4XP22, SLC15A1, IL33, ISOC1, RPL36AP43, GAN, AUTS2, TIFA, TFAP2A, RP11-203I16.7, AC005251.3,
CTD-2104P17.1, FBXO3, LAPTM4A, ADSS2, OBI1, CLDN23, SULT1E1, SERPINB13, GLB1L3, EPPK1, RPL22, PPP3CB, RAB11A, FAM76B, N4BP2L1, PTGDR, FAM153B, ZNF677, ITM2B, TNFRSF19, ACBD3, BCL11A, TANC1, CLCN4, DLG2,
VANGL2, ALG13, CLIP4, SRGAP2C, CCL14, YTHDC2, LCE5A, PI4K2B, PARD6B, RTN3, TRAPPC6B, AK4, ZNF548, ATP1B1, FAM13C, IPMK, GNAI1, NEIL2, NACA4P, GOLPH3, UBE2D1, NIPAL1, NECTIN4, SRSF8, ATF1

Transcription factor: NHLH2 (nescient helix-loop-helix 2)
